GO term: flap-structured DNA binding
Species: Aspergillus nidulans FGSC A4
Database: Gene Ontology annotations
Description: Binding to a flap structure in DNA. A DNA flap structure is one in which a single-stranded length of DNA or RNA protrudes from a double-stranded DNA molecule.
Identifier: GO:0070336
Parent terms: is a DNA binding
Aspect: molecular function
Evidence codes: IBA biological aspect of ancestor

Genes annotated directly (2):
- ANIA_10555 (uncharacterized protein): enables, IBA
- ANIA_06678 (fanconi-associated nuclease 1): enables, IBA
